Organism: Homo sapiens
Source: Harmonizome dataset HMDB Metabolites of Enzymes
Set type: metabolite
Association: protein-metabolite associations by manual literature curation
Measurement: association by literature curation

Genes (34):
APOA1, APOA4, APOA5, APOB, APOC3, APOE, CD36, CEL, CES1, CETP, CPT1A, CPT1B, CPT2, DGAT1, DGAT2, LIPA, LIPC, LIPE, LIPF, LIPG, LPL, MGLL, MOGAT1, MOGAT2, MOGAT3,
MTTP, P4HB, PLB1, PNLIP, PNLIPRP1, PNLIPRP2, PNPLA3, PNPLA4, SLC27A1

Gene set: TG(15:0/20:5(5Z,8Z,11Z,14Z,17Z)/20:3n6)
Link: http://www.hmdb.ca/metabolites/HMDB43731
